histone H3K9me/H3K9me2 demethylase activity
Rattus norvegicus, Gene Ontology annotations

Catalysis of the removal of a methyl group from a di or a monomethyl-lysine residue at position 9 of the histone H3 protein. This is a dioxygenase reaction that is dependent on Fe(II) and 2-oxoglutarate.

Identifier: GO:0140683
Synonyms: histone H3-di/monomethyl-lysine-9 demethylase activity
Parent terms: is a 2-oxoglutarate-dependent dioxygenase activity; is a histone H3K9 demethylase activity
Aspect: molecular function
Evidence codes: IEA electronic annotation; ISO sequence orthology; ISS sequence or structural similarity

Genes annotated directly (6):
- Kdm3b (lysine demethylase 3B): enables, IEA
- Kdm7a (lysine demethylase 7A): enables, IEA; ISO
- Hr (HR, lysine demethylase and nuclear receptor corepressor): enables, IEA
- Kdm3a (lysine demethylase 3A): enables, IEA; ISS; ISO
- Kdm1a (lysine demethylase 1A): enables, IEA; ISS; ISO
- Phf8 (PHD finger protein 8): enables, IEA; ISO
